# polatuzumab vedotin

Organism: Homo sapiens
Source: DrugCentral

Targets (10):
- TUBB1 (tubulin beta 1 class VI): binding agent; mechanism of action; tumour-associated antigen
- TUBB4B (tubulin beta 4B class IVb): binding agent; mechanism of action; tumour-associated antigen
- TUBB6 (tubulin beta 6 class V): binding agent; mechanism of action; tumour-associated antigen
- TUBB2A (tubulin beta 2A class IIa): binding agent; mechanism of action; tumour-associated antigen
- TUBB4A (tubulin beta 4A class IVa): binding agent; mechanism of action; tumour-associated antigen
- TUBB (tubulin beta class I): binding agent; mechanism of action; tumour-associated antigen
- TUBB2B (tubulin beta 2B class IIb): binding agent; mechanism of action; tumour-associated antigen
- CD79B (CD79b molecule): antibody binding; mechanism of action; tumour-associated antigen
- TUBB3 (tubulin beta 3 class III): binding agent; mechanism of action; tumour-associated antigen
- TUBB8 (tubulin beta 8 class VIII): binding agent; mechanism of action; tumour-associated antigen
